# epidermolysis bullosa simplex with muscular dystrophy

Organism: Homo sapiens
Source: Rat Genome Database disease ontology annotations
Evidence codes: EXP inferred from experiment; IAGP association of genotype and phenotype; ISS sequence or structural similarity

An syndrome characterized by early childhood onset of progressive muscular dystrophy and blistering skin changes and that has material basis in homozygous or compound heterozygous mutation in the PLEC gene on chromosome 8q24.

Genes annotated directly (3):
- LOC130001338: IAGP from ClinVar PMID:25741868
- PARP10 (poly(ADP-ribose) polymerase family member 10): IAGP from ClinVar PMID:28492532
- PLEC (plectin): EXP from CTD; IAGP from ClinVar; IAGP from OMIM; 15 more

Identifier: DOID:0090017
Synonyms: EBS5B; EBSMD; epidermolysis bullosa simplex 5B with muscular dystrophy; epidermolysis bullosa simplex and limb-girdle muscular dystrophy; limb-girdle muscular dystrophy with epidermolysis bullosa simplex; MD-EBS
Parent terms: is a autosomal recessive disease; is a limb-girdle muscular dystrophy; is a syndrome; is a epidermolysis bullosa simplex
